Endothelial cell, Prostate
Mus musculus, CellMarker 2.0

Cell Ontology: CL:0000115
Papers: Isolation and functional characterization of murine prostate stem cells. Proceedings of the National Academy of Sciences of the United States of America 2006 (PMID 17185413) | Regenerative potential of prostate luminal cells revealed by single-cell analysis. Science (New York, N.Y.) 2020 (PMID 32355025)
Tissue: Prostate
Condition: normal

Marker genes (1):
- Pecam1 (platelet/endothelial cell adhesion molecule 1): experiment (PMID 17185413, 32355025)
